Organism: Rattus norvegicus
Source: Rat Genome Database, Mammalian Phenotype annotations

Genes whose perturbation gives this phenotype (2):
- Rag2 (recombination activating 2): PMID:30206106
- Dpp4 (dipeptidylpeptidase 4): PMID:19327106

Phenotype: increased NK cell number
greater number of lymphocytes that can spontaneously kill a variety of target cells without prior antigenic activation via germline encoded activation receptors, and also regulate immune responses via cytokine release and direct contact with other cells
Identifier: MP:0008044
Synonyms: increased natural killer cell number
Parent terms: is a increased lymphocyte cell number; is a abnormal NK cell number
